Organism: Mus musculus
Source: Enrichr library Mouse Gene Atlas
Set type: genes expressed above or below average in a tissue or tissue sample
Resource: http://biogps.org/downloads/

Genes (167):
Timp2 Tyms Fosl1 Kirrel1 1700026H06Rik Six3 Tubb2a-ps2 Prelid1 Sema7a Pitpnm3 Ptgs1 Sucla2 Myo10 Abl2 Dynap Hgf Eef1d Lmna E2f7 Hmga2 Ncaph2 Elk3 Klhl30 Mtcl2 Jam2
Angptl2 Ptprk Paip1 Nphp1 Megf10 Cenpf 4831426I19RIK Nradd Dcbld2 Prrg4 Map3k2 Chrnd 2310026I22Rik Duoxa1 Gper1 Mical2 Mastl Pcbp2 Rrm2 5031425E22Rik Prkg2 Gen1 Dhx29 Fgf5 Sema3a
Prkaa1 Arsj Gm8154 Cap1 Chrna1 Foxs1 Ugcg Msc LOC100503197 Hoxc13 Six4 Itga7 Krtap22-2 Ercc8 4930448K20Rik 5430402M21Rik AU015438 Tmem138 Bola3 Gli3 8030451A03Rik Popdc3 Myod1 Usp9x Chrnb1
6720420G18Rik Slc35e4 Cd44 Dock7 4933433G08Rik Bloc1s6 Mtbp Dlx3 Cd80 Dzip1 Lsm12 Tnfrsf12a Flnb Pgap6 Obi1 Rnf217 Plaa Hhip Daam1 Wdr36 Nrdc Prr9 2610037D02Rik Arhgap22 Zfp24
Zhx3 Fmnl3 C79015 Myef2 Stn1 Prrc2a Cad Anln Gdnf Zfp526 Setx Morrbid Rras2 Zfp697 Nes Tslp Map3k12 Fgf8 Selp Clcn5 Ammecr1 Gpc1 Grem1 4930597L12Rik Cdon
Mettl21a 4930471E19Rik Slc30a4 Popdc1 4930579D07Rik Tpgs2 Dusp10 Gm2164 Slc39a6 Rem1 4930433M22Rik Knstrn Myf5 Npnt Pimreg Has1 Ttl Zfp672 Eps8 Gm6150 Pan3 Mrgbp Shox2 Il13ra1 Synj2
Musk Kif20a Tas1r2 Med30 Nid1 Gm3764 9530078B04Rik Polh Tm4sf1 Ankrd1 Mrpl13 Slc25a32 Cdh15 Taf2 Smyd4 Uvssa Ppp1r14b

Set: C2C12
